Organism: Homo sapiens
Source: Harmonizome
Gene-disease associations sourced from curated repositories, GWAS catalogues, animal models and the scientific literature

GNAQ, ST3GAL5 (Macular Hyperpigmentation; Increased amount of pigmentation in the macula lutea. (Human Phenotype Ontology, HP_0011509))
GSN, LMNA, UBE2A, ZMPSTE24 (Regional Abnormality Of Skin; An abnormality of the skin that is restricted to a particular body region. (Human Phenotype Ontology, HP_0011356))
S100A9, TREM1 (Acute Anaphylaxis)
ADAMTS13 (Capnocytophaga Canimorsus Sepsis)
PRPH, PRPH2, RHO, TST (Pattern Dystrophy Of The Retina)
CACNA2D2, NKX2-1 (Chorea, Senile)
CXCL1, CXCR2 (Adenoviral Keratitis)
ESR1 (Oral Paracoccidioidomycosis)
AZIN2, CYLD, GADL1, TNMD (Neonatal Pneumonia)
RBM10 (Persistent Left Superior Vena Cava)
CD69, HSPG2, IL2, IL4, PGR, TNF (Viral Hepatitis E Infection)
FGF2, HMGA2, NFIB (Intramuscular Lipoma)
RBP4 (Xerotic Keratitis)
DHODH, PAX3 (Supernumerary Vertebra)
ABCA4 (Mandibulofacial Dysostosis With Mental Retardation)
HOXA1, KRAS, NEUROG1 (Malignant Biliary Obstruction)
ANG, SPINK1 (Obstructive Chronic Pancreatitis)
PRPH2, TST (Major Congenital Anomaly)
COL17A1, GLMN, STAT3 (Generalized Abnormality Of Skin; An abnormality of the skin that is not localized to any one particular region. (Human Phenotype Ontology, HP_0011354))
MYRF (Persistent Umbilical Sinus)
EFNB2, IFNA1, IFNA13, LGALS1 (Nipah Virus Infection)
KRT5 (Progressive Reticulate Hyperpigmentation)
EDIL3, EGR1, MUC1 (Postoperative Peritoneal Adhesions)
TMCO1 (Cerebrofaciothoracic Dysplasia)
BCL2L11, COL11A2, PARP1, TGFA (Estrogen Receptor Positive Tumor)
APC, CTNNB1, FAP, MUTYH, RPE (Congenital Hypertrophy Of Retinal Pigment Epithelium; Sharply demarcated, congenital hyperpigmentation of thr retinal pigment epithelium. (Human Phenotype Ontology, HP_0007649))
GAMT, GATM, SLC6A8 (Guanidinoacetate Methyltransferase Deficiency)
FGF10, PPM1F (Acquired Anomaly Of Tongue)
HLA-DRB1, RBM45, SLC26A3 (Infection By Haemonchus)
ZNF750 (Seborrhea-Like Dermatitis With Psoriasiform Elements)

Collection: DisGeNET Gene-Disease Associations
